Organism: Caenorhabditis elegans
Source: Alliance of Genome Resources disease annotations
Evidence codes: IEA electronic annotation

Associated genes (3):
- daf-4 (Cell surface receptor daf-4;Serine/threonine-protein kinase receptor;receptor protein serine/threonine kinase): implicated via orthology, IEA based on Acvr2a (Mmu)
- mpk-1 (Mitogen-activated protein kinase mpk-1): implicated via orthology, IEA based on Mapk1 (Mmu)
- sem-2 (Transcription factor sem-2): implicated via orthology, IEA based on Sox11 (Mmu)

Further genes annotated to more specific terms (4):
- bus-5 (dTDP-D-glucose 4,6-dehydratase)
- col-121 (Nematode cuticle collagen N-terminal domain-containing protein)
- rbm-5 (RNA-binding protein 5)
- rml-4 (NAD(P)-bd_dom domain-containing protein;dTDP-D-glucose 4,6-dehydratase)

Disease: Weissenbacher-Zweymuller syndrome
An osteochondrodysplasia that results in shortened long bones and distinct facial abnormalities.
Identifier: DOID:4258
Synonyms: cleft palate 1; glossoptosis, micrognathia, and cleft palate; Piere-Robin syndrome; Pierre Robin's Sequence; Pierre Robin malformation; Pierre Robin Sequence
Parent terms: is a syndrome; is a osteochondrodysplasia; is a Jaw Abnormalities
Child terms with annotated genes: otospondylomegaepiphyseal dysplasia, autosomal dominant (1); Catel Manzke syndrome (2); TARP syndrome (1)
